# miR-499-5p

Organism: Mus musculus
Source: TargetScan Mouse
Method: predicted from conserved seed matches in 3' UTRs; 8mer sites are usually the strongest, then 7mer-m8 and 7mer-A1

Predicted targets whose best site is 7mer-1a (122):
Snrk, Ubn2, Ets1, Slc30a1, Apc, Errfi1, Lrrtm1, Foxg1, Kcnq5, Eea1, Srebf1, Eif4g2, Slc24a2, Arhgap23, Lrp6, Map3k2, Cemip2, Phf21b, Epha3, Micos10, Mtf2, Cmip, Cdk14, Nlk, Amfr,
Myh10, Ptpn4, Zfp804a, Glyr1, Zswim6, Shisa3, Dyrk2, Gtf2a1, Chtf8, Arrdc3, Mmp16, Eif4a2, Vkorc1l1, Cdh2, Rbm26, Cnot9, Tcf12, Anks1b, Hoxd3, Gxylt1, Fbxl17, Bcl7a, Dele1, Efnb1, Macir,
Il1rapl1, Macroh2a1, Ankrd13c, Mospd2, Dcaf12, Sh3rf1, Tpp2, Dop1a, Dynlt1c, Cdc14a, Gpbp1, Bhlhe41, Strbp, Nhs, Satb1, Usp53, Ranbp9, Six1, Atad1, Asb7, Rims1, Col4a3, Fzd8, Kcnn3, Rfx7,
Ccdc71l, Slc41a1, Stc1, Rab11a, Hoxd10, Dynlt1f, Hp1bp3, Ybx1, Nrip1, Ppp3cb, Eif3j1, Eya4, Csnk2a2, Nudt2, Fam91a1, Scn2b, Elavl2, Rnf152, Scrn1, Tle4, Rab21, Fndc3a, Fam110b, Srcin1, Rnf145,
Dynlt1a, Crp, Ptpdc1, Dock9, Fbxo42, Ctnnal1, Eif4e3, Bcl11b, Snx2, Mycbp, Dpysl2, Gata4, Colq, Tbc1d22b, Ebf1, Fnip1, Med13, Ago3, Cdkn1a, Cntnap5b, Pogz, Secisbp2l

Predicted targets whose best site is 7mer-m8 (77):
Adam10, Aebp2, Ago2, Akap5, Ankrd52, Arhgap32, Azi2, Azin2, Bhlhe23, Bltp3a, Btbd7, Ccdc66, Cdk13, Chd9, Chl1, Cntnap2, Comt, Cpd, Cpt1a, Cux1, Cxadr, Ddx4, Dnajb2, Doc2b, Dusp19,
Enpp2, Esrrg, Fam131b, Fam168a, Fam199x, Fam204a, Fam222b, Fnip2, Foxo4, Fubp3, Gm9956, Gpc6, Ikzf5, Irf2bpl, Jmy, Kdm2a, Kif26b, Kif3c, Klhl42, Larp4b, Lmx1a, Lypd1, Marcks, Mast4, Meis1,
Mlkl, Mtmr12, Nol4l, Nop9, Paip1, Ptpn14, Rcan3, Rnf220, Rnf44, Rybp, Sdc2, Sinhcaf, Slc26a5, Smim14, Sox5, Sox6, Stau2, Sybu, Tanc1, Tardbp, Thrb, Tmed9, Tril, Tspan3, Ube2n,
Zfp281, Zfp518b

Predicted targets whose best site is 8mer (147):
- Abcb7 (ATP-binding cassette, sub-family B member 7)
- Abhd17b (abhydrolase domain containing 17B)
- Actn1 (actinin, alpha 1)
- Ankrd40 (ankyrin repeat domain 40)
- Ap3m2 (adaptor-related protein complex 3, mu 2 subunit)
- Arglu1 (arginine and glutamate rich 1)
- Arhgap12 (Rho GTPase activating protein 12)
- Arid2 (AT-rich interaction domain 2)
- Arid5b (AT-rich interaction domain 5B)
- Atf2 (activating transcription factor 2)
- Atg14 (autophagy related 14)
- BC034090 (cDNA sequence BC034090)
- Calml4 (calmodulin-like 4)
- Camk4 (calcium/calmodulin-dependent protein kinase IV)
- Cdc27 (cell division cycle 27)
- Cdc6 (cell division cycle 6)
- Celf2 (CUGBP, Elav-like family member 2)
- Cfl2 (cofilin 2, muscle)
- Cnot6l (CCR4-NOT transcription complex, subunit 6-like)
- Cntn5 (contactin 5)
- Col19a1 (collagen, type XIX, alpha 1)
- Ctnnd1 (catenin delta 1)
- Cul5 (cullin 5)
- Ddx1 (DEAD box helicase 1)
- Dgcr8 (DGCR8, microprocessor complex subunit)
- Dgkg (diacylglycerol kinase, gamma)
- Disp3 (dispatched RND transporter family member 3)
- Dnah3 (dynein, axonemal, heavy chain 3)
- Dstn (destrin)
- Dynlt2a2 (dynein light chain Tctex-type 2A2)
- Edar (ectodysplasin-A receptor)
- Eef1a1 (eukaryotic translation elongation factor 1 alpha 1)
- Elavl4 (ELAV like RNA binding protein 4)
- Emc6 (ER membrane protein complex subunit 6)
- Eml4 (echinoderm microtubule associated protein like 4)
- Epb41l2 (erythrocyte membrane protein band 4.1 like 2)
- Epha5 (Eph receptor A5)
- Fam117b (family with sequence similarity 117, member B)
- Fam217b (family with sequence similarity 217, member B)
- Farp1 (FERM, ARH/RhoGEF and pleckstrin domain protein 1)
- Fnbp4 (formin binding protein 4)
- Foxp2 (forkhead box P2)
- Fyn (Fyn proto-oncogene, Src family tyrosine kinase)
- Gabrb1 (gamma-aminobutyric acid type A receptor subunit beta 1)
- Gja5 (gap junction protein, alpha 5)
- Gm20431
- Gm28635
- Gnai3 (G protein subunit alpha i3)
- H2az1 (H2A.Z variant histone 1)
- Heatr1 (HEAT repeat containing 1)
- Hic2 (hypermethylated in cancer 2)
- Hipk1 (homeodomain interacting protein kinase 1)
- Hnrnpa2b1 (heterogeneous nuclear ribonucleoprotein A2/B1)
- Hnrnpc (heterogeneous nuclear ribonucleoprotein C)
- Hnrnph3 (heterogeneous nuclear ribonucleoprotein H3)
- Hsd17b4 (hydroxysteroid (17-beta) dehydrogenase 4)
- Ikzf2 (IKAROS family zinc finger 2)
- Jade1 (jade family PHD finger 1)
- Jph3 (junctophilin 3)
- Kcnk2 (potassium channel, subfamily K, member 2)
- Kdm7a (lysine (K)-specific demethylase 7A)
- Klf7 (Kruppel-like transcription factor 7 (ubiquitous))
- Kpna3 (karyopherin subunit alpha 3)
- Kpna6 (karyopherin subunit alpha 6)
- Lcor (ligand dependent nuclear receptor corepressor)
- Lgals8 (lectin, galactose binding, soluble 8)
- Lin28b (lin-28 homolog B)
- Lrch2 (leucine-rich repeats and calponin homology (CH) domain containing 2)
- Mapk6 (mitogen-activated protein kinase 6)
- Med7 (mediator complex subunit 7)
- Mpp7 (membrane protein, palmitoylated 7 (MAGUK p55 subfamily member 7))
- Msi2 (musashi RNA-binding protein 2)
- Mtdh (metadherin)
- Myef2 (myelin basic protein expression factor 2, repressor)
- Nav2 (neuron navigator 2)
- Nova1 (NOVA alternative splicing regulator 1)
- Nrxn1 (neurexin I)
- Ntrk3 (neurotrophic tyrosine kinase, receptor, type 3)
- Osbpl1a (oxysterol binding protein-like 1A)
- Pacs2 (phosphofurin acidic cluster sorting protein 2)
- Pag1 (phosphoprotein associated with glycosphingolipid microdomains 1)
- Pak3 (p21 (RAC1) activated kinase 3)
- Pcdh7 (protocadherin 7)
- Pgap1 (post-GPI attachment to proteins 1)
- Pigw (phosphatidylinositol glycan anchor biosynthesis, class W)
- Pik3ap1 (phosphoinositide-3-kinase adaptor protein 1)
- Plag1 (pleiomorphic adenoma gene 1)
- Ppme1 (protein phosphatase methylesterase 1)
- Ppp3ca (protein phosphatase 3, catalytic subunit, alpha isoform)
- Ptar1 (protein prenyltransferase alpha subunit repeat containing 1)
- Ptbp2 (polypyrimidine tract binding protein 2)
- Ptbp3 (polypyrimidine tract binding protein 3)
- Pten (phosphatase and tensin homolog)
- Pura (purine rich element binding protein A)
- Purb (purine rich element binding protein B)
- Rab5c (RAB5C, member RAS oncogene family)
- Ralyl (RALY RNA binding protein-like)
- Reep1 (receptor accessory protein 1)
- Rffl (ring finger and FYVE like domain containing protein)
- Rimbp2 (RIMS binding protein 2)
- Rit1 (Ras-like without CAAX 1)
- Rpap2 (RNA polymerase II associated protein 2)
- Rragb (Ras-related GTP binding B)
- Rrm2b (ribonucleotide reductase M2 B (TP53 inducible))
- Rsbn1 (rosbin, round spermatid basic protein 1)
- Samd8 (sterile alpha motif domain containing 8)
- Sec11a (SEC11 homolog A, signal peptidase complex subunit)
- Septin11 (septin 11)
- Sgms2 (sphingomyelin synthase 2)
- Shisa6 (shisa family member 6)
- Slc22a23 (solute carrier family 22, member 23)
- Slc30a10 (solute carrier family 30, member 10)
- Smg1 (SMG1 nonsense mediated mRNA decay associated PI3K related kinase)
- Sos2 (SOS Ras/Rho guanine nucleotide exchange factor 2)
- Spns2 (SPNS lysolipid transporter 2, sphingosine-1-phosphate)
- Srgap2 (SLIT-ROBO Rho GTPase activating protein 2)
- Sycp2 (synaptonemal complex protein 2)
- Syt1 (synaptotagmin I)
- Tacc2 (transforming, acidic coiled-coil containing protein 2)
- Tbc1d15 (TBC1 domain family, member 15)
- Tbc1d4 (TBC1 domain family, member 4)
- Tesk2 (testis-specific kinase 2)
- Tktl2 (transketolase-like 2)
- Tmbim6 (transmembrane BAX inhibitor motif containing 6)
- Top1 (topoisomerase (DNA) I)
- Tox3 (TOX high mobility group box family member 3)
- Tram1 (translocating chain-associating membrane protein 1)
- Txndc16 (thioredoxin domain containing 16)
- Ube2v1 (ubiquitin-conjugating enzyme E2 variant 1)
- Ube2v2 (ubiquitin-conjugating enzyme E2 variant 2)
- Uri1 (URI1, prefoldin-like chaperone)
- Usf3 (upstream transcription factor family member 3)
- Uso1 (USO1 vesicle docking factor)
- Usp24 (ubiquitin specific peptidase 24)
- Vav3 (vav guanine nucleotide exchange factor 3)
- Vcpip1 (valosin containing protein (p97)/p47 complex interacting protein 1)
- Vma21 (VMA21 vacuolar H+-ATPase homolog (S. cerevisiae))
- Wdhd1 (WD repeat and HMG-box DNA binding protein 1)
- Wtap (WT1 associating protein)
- Xrn1 (5'-3' exoribonuclease 1)
- Zcchc14 (zinc finger, CCHC domain containing 14)
- Zcchc9 (zinc finger, CCHC domain containing 9)
- Zeb2 (zinc finger E-box binding homeobox 2)
- Zfp24 (zinc finger protein 24)
- Zfp266 (zinc finger protein 266)
- Zfp703 (zinc finger protein 703)
- Zkscan1 (zinc finger with KRAB and SCAN domains 1)
